Organism: Homo sapiens
Source: ChEA3 tissue library, prostate
Content: genes co-expressed with the factor in samples of this tissue

Co-expressed genes (300):
POU4F3 FAM170A RPSAP39 RP11-731C17.1 RPL21P42 RP3-336K20__B.2 MARK3P3 AC096649.1 TMED10P2 ZNF474 RP11-369K17.2 CTD-2301A4.1 RP4-682E18.1 BCL2L12P1 AC092578.1 AC016561.1 RP11-373N24.2 AQP12A RP4-801G22.3 RP4-633H17.2 RP4-771M4.2 RP11-756P10.1 MTND4LP17 AC007969.4 RPS17P1
MTND3P16 CTD-2593A12.3 MSGN1 AQP12B LIN28AP1 CYCSP12 RP11-690C23.3 RP11-270B14.1 DAP3P2 Z95704.3 RP11-122G18.9 RP11-98D18.7 ACOT12 AC015977.5 RP11-440D17.5 CTXN3 GTF3AP1 C1orf185 MCFD2P1 VN1R13P MRPL50P1 DPPA2P3 H1-8 AC092159.1 UBTFL8
RP3-522D1.2 RP11-136I13.1 CTD-2522B17.8 ASS1P7 SEPHS1P6 MAS1L PRSS46P UBL5P3 AC092933.3 C3orf22 RP11-480D4.4 RPL3P13 ZDHHC19 PABPC1P7 CTC-447K7.1 RP11-451H23.1 RP11-435F17.3 AC069213.4 NPY5R RP11-457M11.6 ELOCP21 AC005041.11 RP11-478C6.1 GUSBP6 A4GNT
RP11-447H19.4 RPL6P9 DUX4L9 RP11-517B11.6 RP3-520B18.1 MRPL57P3 EIF3KP1 RP11-201K10.3 RP5-837O21.2 CTD-3214H19.12 IL17B RP11-492I2.1 RP11-332L8.1 HUS1B OR13Z3P RP11-416H1.1 RP11-206P5.2 SLC17A3 OR7E122P BRD9P2 RPL7P17 RP11-669B18.1 ALG1L6P AOX3P KRT18P63
RP11-648M2.1 HTR1F GNAT1 RAB5CP2 RPL23AP40 RP11-449H3.2 RXFP3 TEKT4 ROPN1 CTC-563A5.4 HELT ACTG1P1 RP11-550I24.3 SMIM23 MTCO2P21 RP11-708J19.3 GTF2F2P1 TVP23BP1 HSD3BP3 GABRG1 RP11-123J14.4 RP11-72K17.1 CFAP100 C5orf52 ALG1L7P
RP11-530A18.1 SNAI1P1 IL38 TRIM61 RP11-466G12.2 HSPE1P23 AC010900.2 GHC-602D8.2 GNL3LP1 DDX11L10 CTD-2235C13.1 COX6B1P5 RP11-57B24.1 RP11-10L12.1 RP11-447L10.1 RP11-478C6.6 TRIML1 OR14L1 FOXD4L1 SLC25A31 TMPRSS11GP RPL17P17 BCL9P1 HMGB3P3 COX20P2
RP11-546B8.3 AC007919.19 RP11-764I5.1 SOX30 SLC31A1P1 SETP17 RP11-390G14.1 SPZ1 HMGA1P2 GPX5 GAPDHP47 SETP11 RP11-10K17.3 ALLC ADAD1 AC009237.11 LRRC14B RP11-157J24.1 CTC-428G20.1 CTD-2275D10.2 GMPSP1 RP11-72M10.4 GAPDHP59 RP11-798K23.5 PRDX2P3
TXNRD3 PRAMEF12 RP11-447H19.3 RP11-529A4.4 CTD-2195M15.1 AC011242.5 RP11-780M14.1 MTATP6P13 CTD-2015H6.2 DDTP1 AF196972.3 RP11-420L9.2 RP11-26H16.4 CCDC185 DBIP2 DAZL RP1-130G2.1 VN1R20P CPA3 PLAC8L1 ZNF33CP KRT18P15 RPS14P8 RPL7P18 SEPHS2P1
RPL12P21 BTN1A1 RP11-395L14.13 RPL7P15 ASB12 KCNMB2 WBP11P1 GCNT2P1 RP11-163O19.8 AC020550.7 XBP1P1 AC016894.1 TMED11P RP11-119J18.1 RP11-723O4.3 KRT8P29 MTND4P11 SLC6A7 PDHA1P1 RP11-529F4.1 HMGB3P22 ZNF732 RP11-384L8.2 RP11-381E24.4 C22orf15
RPL30P4 RP11-461G12.2 PRAMEF22 TXNP5 RP11-83A24.1 PIP5K1P1 TM4SF19-DYNLT2B RPL38P4 RP11-1029M24.1 SLC25A2 ERICH6 SLC34A1 NR1I2 AC007679.4 ROPN1B AC138517.6 RP11-281O15.7 CTD-2375G15.1 ALMS1P1 ZNF366 TMCO5A ZNF603P TMPRSS7 RP11-174O3.1 HESX1
TOB2P1 MTCO3P9 RP11-395C3.1 CCDC190 RPL7AP26 CTC-559E9.6 AFP RP11-65E22.2 RP5-966M1.7 SERBP1P3 TMED7-TICAM2 RP11-529H22.1 GBA3 RPS4XP7 TMEM31 MYL12BP2 PCDHA1 AC011742.3 LARP1P1 HSPA8P19 RP11-72K17.2 TTC23L FGF18 DPPA2P2 RP3-400B16.2
RP11-214O14.1 SETP12 RP11-15B17.2 OR7E59P APOC4 SPINK8 RP11-299J3.6 ARHGAP42P5 AC104451.2 AC069257.6 TLR9 PRSS45P AP001331.1 ZNF602P RP11-92K2.2 SMARCE1P6 SLC4A9 CDHR2 CT45A11P KRT18P34 HGFAC RP11-567M21.3 TEX44 HNRNPA1P61 FTH1P10

Transcription factor: OTP (orthopedia homeobox)
